Organism: Rattus norvegicus
Source: Rat Genome Database disease ontology annotations
Evidence codes: IEP expression pattern; IMP mutant phenotype

Genes annotated directly (4):
- Ace (angiotensin I converting enzyme): treatment, IMP PMID:8995730
- Cd247 (Cd247 molecule): ameliorates, IMP PMID:36548630
- Cd247<em9Mcwi>: ameliorates, IMP PMID:36548630
- Serpine1 (serpin family E member 1): treatment, IEP PMID:8995730

Disease: Radiation Nephropathy
A kidney disease caused by iatrogenic or experimental insult of ionizing radiation to one or both kidneys.
Identifier: DOID:9003379
Parent terms: is a kidney disease; is a Radiation Injuries
